Organism: Rattus norvegicus
Source: Gene Ontology annotations
Aspect: biological process
Evidence codes: IEA electronic annotation; ISO sequence orthology

Genes annotated directly (1):
- Por (cytochrome p450 oxidoreductase): involved in, IEA; ISO

GO term: organofluorine metabolic process
The chemical reactions and pathways involving organofluorine compounds, as carried out by individual cells.
Identifier: GO:0090346
Parent terms: is a organohalogen metabolic process
